GO term: negative regulation of protein localization to endoplasmic reticulum
Species: Caenorhabditis elegans
Database: Gene Ontology annotations
Description: Any process that stops, prevents or reduces the frequency, rate or extent of protein localization to endoplasmic reticulum.
Identifier: GO:1905551
Synonyms: down regulation of protein localisation in endoplasmic reticulum; down regulation of protein localization in endoplasmic reticulum; down regulation of protein localization in ER; down regulation of protein localization to endoplasmic reticulum; down-regulation of protein localisation in endoplasmic reticulum; down-regulation of protein localization in endoplasmic reticulum
Parent terms: is a negative regulation of protein localization; is a regulation of protein localization to endoplasmic reticulum
Regulates: negatively regulates protein localization to endoplasmic reticulum
Aspect: biological process
Evidence codes: NAS non-traceable author statement

Genes annotated directly (2):
- icd-2 (Nascent polypeptide-associated complex subunit alpha): involved in, NAS PMID:22957041
- icd-1 (Transcription factor BTF3 homolog): involved in, NAS PMID:22957041

Complexes and other annotated entities (1):
- Nascent polypeptide-associated complex: involved in, NAS PMID:22957041
